# B cell costimulation

Organism: Sus scrofa
Source: Gene Ontology annotations
Aspect: biological process
Evidence codes: IBA biological aspect of ancestor; IEA electronic annotation

The process of providing, via surface-bound receptor-ligand pairs, a second, antigen-independent, signal in addition to that provided by the B cell receptor to augment B cell activation.

Genes annotated directly (2):
- CD320 (CD320 molecule): involved in, IEA
- TNFRSF13C (TNF receptor superfamily member 13C): involved in, IBA

Identifier: GO:0031296
Synonyms: B cell co-stimulation; B lymphocyte co-stimulation; B lymphocyte costimulation; B-cell co-stimulation; B-cell costimulation; B-lymphocyte co-stimulation
Parent terms: is a lymphocyte costimulation; is a positive regulation of B cell activation
